Organism: Homo sapiens
Source: Harmonizome dataset HMDB Metabolites of Enzymes
Set type: metabolite
Association: protein-metabolite associations by manual literature curation
Measurement: association by literature curation

Genes (34):
- APOA1 (apolipoprotein A1)
- APOA4 (apolipoprotein A4)
- APOA5 (apolipoprotein A5)
- APOB (apolipoprotein B)
- APOC3 (apolipoprotein C3)
- APOE (apolipoprotein E)
- CD36 (CD36 molecule (CD36 blood group))
- CEL (carboxyl ester lipase)
- CES1 (carboxylesterase 1)
- CETP (cholesteryl ester transfer protein)
- CPT1A (carnitine palmitoyltransferase 1A)
- CPT1B (carnitine palmitoyltransferase 1B)
- CPT2 (carnitine palmitoyltransferase 2)
- DGAT1 (diacylglycerol O-acyltransferase 1)
- DGAT2 (diacylglycerol O-acyltransferase 2)
- LIPA (lipase A, lysosomal acid type)
- LIPC (lipase C, hepatic type)
- LIPE (lipase E, hormone sensitive type)
- LIPF (lipase F, gastric type)
- LIPG (lipase G, endothelial type)
- LPL (lipoprotein lipase)
- MGLL (monoglyceride lipase)
- MOGAT1 (monoacylglycerol O-acyltransferase 1)
- MOGAT2 (monoacylglycerol O-acyltransferase 2)
- MOGAT3 (monoacylglycerol O-acyltransferase 3)
- MTTP (microsomal triglyceride transfer protein)
- P4HB (prolyl 4-hydroxylase subunit beta)
- PLB1 (phospholipase B1)
- PNLIP (pancreatic lipase)
- PNLIPRP1 (pancreatic lipase related protein 1)
- PNLIPRP2 (pancreatic lipase related protein 2 (gene/pseudogene))
- PNPLA3 (patatin like domain 3, 1-acylglycerol-3-phosphate O-acyltransferase)
- PNPLA4 (patatin like domain 4, phospholipase and triacylglycerol lipase)
- SLC27A1 (solute carrier family 27 member 1)

Set: TG(24:0/20:5(5Z,8Z,11Z,14Z,17Z)/22:5(4Z,7Z,10Z,13Z,16Z))
Link: http://www.hmdb.ca/metabolites/HMDB47645
